Organism: Homo sapiens
Source: Harmonizome dataset DrugBank Drug Targets
Set type: drug
Association: protein-drug associations by manual literature curation
Measurement: association by literature curation

Genes (27):
- ADRA1A (adrenoceptor alpha 1A)
- ADRA1B (adrenoceptor alpha 1B)
- ADRA1D (adrenoceptor alpha 1D)
- ADRA2A (adrenoceptor alpha 2A)
- ADRA2B (adrenoceptor alpha 2B)
- ADRA2C (adrenoceptor alpha 2C)
- CHRM1 (cholinergic receptor muscarinic 1)
- CHRM2 (cholinergic receptor muscarinic 2)
- CHRM3 (cholinergic receptor muscarinic 3)
- CHRM4 (cholinergic receptor muscarinic 4)
- CHRM5 (cholinergic receptor muscarinic 5)
- CYP3A7 (cytochrome P450 family 3 subfamily A member 7)
- DRD1 (dopamine receptor D1)
- DRD2 (dopamine receptor D2)
- DRD3 (dopamine receptor D3)
- DRD4 (dopamine receptor D4)
- DRD5 (dopamine receptor D5)
- HRH1 (histamine receptor H1)
- HTR1A (5-hydroxytryptamine receptor 1A)
- HTR1B (5-hydroxytryptamine receptor 1B)
- HTR1D (5-hydroxytryptamine receptor 1D)
- HTR1E (5-hydroxytryptamine receptor 1E)
- HTR2A (5-hydroxytryptamine receptor 2A)
- HTR2C (5-hydroxytryptamine receptor 2C)
- HTR3A (5-hydroxytryptamine receptor 3A)
- HTR6 (5-hydroxytryptamine receptor 6)
- HTR7 (5-hydroxytryptamine receptor 7)

Gene list: Quetiapine
A dibenzothiazepine that has formula C21H25N3O2S. (Chemical Entities of Biological Interest Ontology, CHEBI_8707)
Link: http://www.drugbank.ca/drugs/DB01224
